Organism: Homo sapiens
Source: Rat Genome Database Pathway Ontology annotations
Evidence codes: EXP inferred from experiment

Genes annotated directly: EXP from SMPDB (8):
- CYP1A2 (cytochrome P450 family 1 subfamily A member 2)
- CYP2A6 (cytochrome P450 family 2 subfamily A member 6)
- CYP2C8 (cytochrome P450 family 2 subfamily C member 8)
- CYP2C9 (cytochrome P450 family 2 subfamily C member 9)
- CYP2E1 (cytochrome P450 family 2 subfamily E member 1)
- CYP3A4 (cytochrome P450 family 3 subfamily A member 4)
- NAT2 (N-acetyltransferase 2)
- XDH (xanthine dehydrogenase)

Pathway: caffeine pharmacokinetics pathway
The pathway of processing - absorption, distribution, metabolism or elimination - of caffeine, a widely used stimulant of the central nervous system. Genetic variations can result in changes in the availability of the drug.
Identifier: PW:0002318
Parent terms: is a caffeine drug pathway
